distal medullary amacrine neuron Dm12
Drosophila melanogaster, Alliance of Genome Resources curated wild-type expression

Distal medullary wide-field amacrine neuron whose cell body is located in the cell body rind of the medulla. Its primary neurite extends into the M6 layer, and then turns back to project to M3B. The arbor is circular in shape, overlapping and covering around 15-20 columns. The arbor is located in a peripheral intracolumnar position. There are around 120 Dm12 neurons per hemisphere. They are glutamatergic (Davis et al., 2020).

Identifier: FBbt:00111273
Synonyms: Dm12
Parent terms: is a distal medullary amacrine neuron; is a Notch OFF hemilineage secondary neuron; is a adult glutamatergic neuron; is a optic lobe wide-field columnar neuron

Genes expressed here (1):
- DIP-alpha (Dpr-interacting protein alpha): (adult stage, in situ reporter) PMID:30467080
